rhombomere floor plate
Mus musculus, Alliance of Genome Resources curated wild-type expression

Identifier: EMAPA:32818
Parent terms: is a floor plate; part of rhombomere
Child terms with annotated genes: rhombomere 1 floor plate (1); rhombomere 2 floor plate (7); rhombomere 3 floor plate (1); rhombomere 4 floor plate (7); rhombomere 5 floor plate (1)
Aspect: anatomical structure

Genes expressed here (5):
- Ccnd1 (cyclin D1): (TS12, RNA in situ) PMID:9603423
- Cntn2 (contactin 2): (TS17, RNA in situ) PMID:14516669
- Epha2 (Eph receptor A2): (TS12, RNA in situ) PMID:7918100
- Lmo1 (LIM domain only 1): (TS17, RNA in situ) PMID:17676642
- Mab21l1 (mab-21-like 1): (TS17, RNA in situ) PMID:10349626

Further genes annotated to more specific terms (7):
- Nkx2-2 (NK2 homeobox 2)
- Foxa2 (forkhead box A2)
- Nkx1-2 (NK1 homeobox 2)
- Ebf2 (early B cell factor 2)
- Wnt5a (WNT family member 5A)
- Celsr1 (cadherin, EGF LAG seven-pass G-type receptor 1)
- Shh (sonic hedgehog signaling molecule)
